Organism: Homo sapiens
Source: Harmonizome dataset GeneRIF Biological Term Annotations
Set type: biological term
Association: gene-biological term associations from literature-supported statements describing functions of genes
Measurement: association by literature curation

Genes (175):
EGFR, LDHA, NUP98, NUP107, YWHAG, CDKN1B, ERCC1, FAS, TMEM8B, LIF, AGR2, NUP160, PRKAA1, CDK10, CDCP1, SFN, HPSE2, BPIFA1, SERPINB5, SKP2, SRGN, CDK3, MECOM, MIR146A, RAPGEF3,
KLF4, TIAM1, ABCG1, CXCR4, TP53, WIF1, XPC, SLPI, PEBP1, CCL20, PTGS2, RARB, NTRK2, MIR20A, DNMT3B, CXCL5, RASSF1, MIPOL1, NME1, FLOT2, MIF, MDM2, AAAS, MIR151A, MTOR,
BIRC3, RRAD, TERT, ABCA1, STK11, CXCL9, BECN1, CDC42, WNT1, CADM1, MIR93, FBLN2, CYP2E1, GGA1, SELP, IL18, CHUK, LINC00312, APP, MTA1, GSTM1, OGG1, MIR125A, FGD4, LTF,
MMP2, KIT, ASS1, TNFSF10, PINX1, MMP9, CDKN2D, MIR320A, WNT5A, CDKN2A, HLA-B, HOXA2, TLR9, STMN1, MIR223, RB1, RAB14, ABCB1, CXCL8, MIR17, HLA-G, CLDN1, CTNNB1, NEWENTRY, MET,
RPL22, LDHB, TBP, DAPK2, KRT18, POSTN, PIN1, TNFAIP2, WRNIP1, TNFRSF19, PTGS1, ESM1, TLR4, CFAP45, BSG, COPS5, RARRES1, HLA-DRB1, SLIT2, FEZF2, NOLC1, GSTP1, ADAMTS9, RANBP2, MIR10B,
CCND1, TGFB1, MIR451A, AKT1, TRPC1, WWOX, SMO, PIM1, CXCL12, HIF1A, IL6, MIR29C, MIR375, IL6ST, BMX, CDK4, TPR, CCNE1, FBLN5, RELA, SCARB1, PTCH1, KMT2A, ID1, BRMS1,
MAP2K4, TNF, APOA1, TGFBR2, STAT3, SPP1, CCL5, ANXA6, BPIFB1, CD44, XRCC1, AQP11, MTDH, CAPG, VDR, OSCP1, PTEN, CST3, ITGAV, NPC1, NPC2, HLA-A, SEH1L, CASP3, FBXO30

Gene list: npc
Any of the numerous similar discrete openings in the nuclear envelope of a eukaryotic cell, where the inner and outer nuclear membranes are joined. (Gene Ontology, GO_0005643)
